Organism: Schizosaccharomyces pombe
Source: PomBase single-locus phenotype annotations

Genes whose perturbation gives this phenotype (1):
- inv1 (external invertase, beta-fructofuranosidase Inv1): inv1::ura4+ (disruption, Null, cell growth assay) PMID:9535817

Phenotype: abolished cell population growth on sucrose carbon source
A vegetative cell population growth phenotype in which a cell population does not grow in a medium containing sucrose as the carbon source.
Identifier: FYPO:0007675
Synonyms: abolished vegetative cell population growth on sucrose carbon source; cell population growth on sucrose carbon source abolished
Parent terms: is a abolished vegetative cell population growth
